Organism: Homo sapiens
Source: miEAA, GO Annotations indirect mature

microRNAs (94):
hsa-miR-1243 hsa-miR-1275 hsa-miR-1293 hsa-miR-130a-3p hsa-miR-130b-3p hsa-miR-130b-5p hsa-miR-1343-5p hsa-miR-142-3p hsa-miR-143-3p hsa-miR-1468-3p hsa-miR-148a-3p hsa-miR-148b-3p hsa-miR-152-3p hsa-miR-155-5p hsa-miR-19a-3p hsa-miR-19b-3p hsa-miR-200b-3p hsa-miR-200c-3p hsa-miR-21-5p hsa-miR-223-3p hsa-miR-26b-5p hsa-miR-301a-3p hsa-miR-301b-3p hsa-miR-302c-5p hsa-miR-3143
hsa-miR-3150a-3p hsa-miR-3175 hsa-miR-33a-5p hsa-miR-33b-5p hsa-miR-3613-3p hsa-miR-3654 hsa-miR-3666 hsa-miR-376c-3p hsa-miR-409-3p hsa-miR-4255 hsa-miR-4259 hsa-miR-429 hsa-miR-4295 hsa-miR-432-3p hsa-miR-4483 hsa-miR-4520-3p hsa-miR-454-3p hsa-miR-4638-3p hsa-miR-4651 hsa-miR-4665-5p hsa-miR-4698 hsa-miR-4708-5p hsa-miR-4762-5p hsa-miR-4770 hsa-miR-4803
hsa-miR-491-5p hsa-miR-495-5p hsa-miR-5197-5p hsa-miR-541-3p hsa-miR-548ag hsa-miR-548ai hsa-miR-548aj-5p hsa-miR-548aw hsa-miR-548az-5p hsa-miR-548ba hsa-miR-548f-5p hsa-miR-548g-5p hsa-miR-548m hsa-miR-548n hsa-miR-548t-5p hsa-miR-548x-5p hsa-miR-552-5p hsa-miR-570-5p hsa-miR-571 hsa-miR-604 hsa-miR-6077 hsa-miR-608 hsa-miR-6088 hsa-miR-642b-5p hsa-miR-647
hsa-miR-6513-3p hsa-miR-654-5p hsa-miR-6751-5p hsa-miR-6752-5p hsa-miR-6762-3p hsa-miR-6763-5p hsa-miR-6769a-5p hsa-miR-6769b-5p hsa-miR-6803-5p hsa-miR-6825-5p hsa-miR-6835-5p hsa-miR-6842-5p hsa-miR-7-5p hsa-miR-7109-5p hsa-miR-7110-5p hsa-miR-744-5p hsa-miR-889-5p hsa-miR-92a-2-5p hsa-miR-939-5p

microRNA set: selenocysteine insertion sequence binding (GO:0035368)
